RAB23-related Carpenter syndrome
Homo sapiens, GenCC gene-disease validity submissions

Identifier: MONDO:0008710

Genes (1):
- RAB23 (RAB23, member RAS oncogene family): definitive (autosomal recessive, ClinGen) PMID:17503333 PMID:18218620; strong (autosomal recessive, Labcorp Genetics (formerly Invitae)) PMID:17503333 PMID:20358613; definitive (autosomal recessive, G2P) PMID:17503333 PMID:20358613; strong (autosomal recessive, PanelApp Australia) PMID:17503333 PMID:21412941; 1 more
